GO term: positive regulation of L-glutamate import across plasma membrane
Species: Gallus gallus
Database: Gene Ontology annotations
Description: Any process that activates or increases the frequency, rate or extent of L-glutamate import into a cell.
Identifier: GO:0002038
Synonyms: up regulation of L-glutamate import; up-regulation of L-glutamate import; up-regulation of L-glutamate transport; upregulation of L-glutamate import
Parent terms: is a regulation of L-glutamate import across plasma membrane; is a positive regulation of organic acid transport; is a positive regulation of transmembrane transport; is a positive regulation of amino acid transport
Regulates: positively regulates L-glutamate import across plasma membrane
Child terms with annotated genes: positive regulation of glutamate uptake involved in transmission of nerve impulse (1)
Aspect: biological process
Evidence codes: IEA electronic annotation

Genes annotated directly (1):
- ARL6IP1 (ADP ribosylation factor like GTPase 6 interacting protein 1): involved in, IEA

Further genes annotated to more specific terms (1):
- SLC17A8 (solute carrier family 17 member 8)
